Gene-disease associations from all sources, text mining included, DisGeNET
Organism: Homo sapiens
Each line gives the genes, then the name.

HBB -> Hemoglobin D disease
HBA1, HBA2 -> Hemoglobin D trait
G6PD, HBA1, HBA2 -> Hemoglobin E trait
HBB, HBA1, HBA2, HAMP -> Hemoglobin E/beta thalassemia disease
ATRX -> Hemoglobin H Constant Spring
SELL, TERT -> Hemoglobin SS disease with crisis
CRIPT, ATP6V1E2, LINC02583 -> Hemoglobin concentration result
HK1 -> Hemolytic anemia due to hexokinase deficiency
ABO, UGT1A1 -> Hemolytic disease of fetus OR newborn due to ABO immunization
RHD, RSRP1, RHCE -> Hemolytic disease of fetus OR newborn due to RhD isoimmunization
ABO, ACP1, CAMP, NDUFAB1 -> Hemolytic reaction
PLAT, PTGS2 -> Hemopericardium
F10 -> Hemoperitoneum
CFH, CFHR4, CRB1, ZBTB41 -> Hemopexin measurement
HPLH1, HAVCR2, FHL1, EMD, LMNA -> Hemophagocytic Lymphohistiocytosis, Familial, 1
STX11 -> Hemophagocytic lymphohistiocytosis, familial, 4
COX8A, ST14, VWF -> Hemophilia A carrier
TLR4, IRAK3, IL22 -> Hemophilus influenza infection
AZIN2, GADL1 -> Hemorrhage into ovary
MBTPS1 -> Hemorrhagic Fever, American
BCL2L10, TRIM33, GOLPH3, COL6A4P1 -> Hemorrhagic Septicemia
FSHR, PRLR -> Hemorrhagic cyst of ovary
PTPN11, IVNS1ABP -> Hemorrhagic enteritis
COL4A3, MYH9 -> Hemorrhagic hereditary nephritis
F8 -> Hemorrhagic pleural effusion
MPL -> Hemorrhagic pneumonia
TGFBR3, OGA, BRAF, SMUG1 -> Hemosiderotic Fibrolipomatous Tumor
SERPINF2 -> Hemothorax
FBL, IFNAR2 -> Henipavirus Infections
AGT, HLA-DQA1, IL1A, IL1B, IL1RN -> Henoch-Schönlein nephritis
SERPIND1, PI4KA, F5, PRODH -> Heparin cofactor II deficiency (disorder)
FCGR2A -> Heparin-induced thrombocytopenia type II
F5 -> Heparin-induced thrombocytopenia with thrombosis
HNF1A -> Hepatic Adenomas, Familial
AFP, CD68 -> Hepatic Angiomyolipoma
CTNNB1, HADH, MET, SDHD -> Hepatic Necrosis, CTCAE 3.0
CTNNB1, HADH, MET, SDHD -> Hepatic Necrosis, CTCAE 5.0
TNFRSF1A, SLC7A7, APOA1, LPA -> Hepatic amyloidosis
TMPRSS11D -> Hepatic artery stenosis
CPT2, LBR -> Hepatic calcification
